Set: T Helper cell:Undefined
Species: Homo sapiens
Database: Enrichr library CellMarker Augmented 2021
Set type: marker genes of a cell type
Resource: http://biocc.hrbmu.edu.cn/CellMarker/

Genes (44):
- APOE (apolipoprotein E)
- CCR10 (C-C motif chemokine receptor 10)
- CCR3 (C-C motif chemokine receptor 3)
- CCR4 (C-C motif chemokine receptor 4)
- CCR5 (C-C motif chemokine receptor 5)
- CCR6 (C-C motif chemokine receptor 6)
- CCR8 (C-C motif chemokine receptor 8)
- CD1A (CD1a molecule)
- CD200 (CD200 molecule)
- CD34 (CD34 molecule)
- CD38 (CD38 molecule)
- CD3D (CD3 delta subunit of T-cell receptor complex)
- CD3E (CD3 epsilon subunit of T-cell receptor complex)
- CD3G (CD3 gamma subunit of T-cell receptor complex)
- CD4 (CD4 molecule)
- CD5 (CD5 molecule)
- CD7 (CD7 molecule)
- CXCR3 (C-X-C motif chemokine receptor 3)
- CXCR5 (C-X-C motif chemokine receptor 5)
- ENTPD1 (ectonucleoside triphosphate diphosphohydrolase 1)
- FASLG (Fas ligand)
- FLT3 (fms related receptor tyrosine kinase 3)
- IL12RB1 (interleukin 12 receptor subunit beta 1)
- IL13RA1 (interleukin 13 receptor subunit alpha 1)
- IL18R1 (interleukin 18 receptor 1)
- IL21R (interleukin 21 receptor)
- IL2RA (interleukin 2 receptor subunit alpha)
- IL6R (interleukin 6 receptor)
- IL7R (interleukin 7 receptor)
- IL9 (interleukin 9)
- ITGAE (integrin subunit alpha E)
- KLRB1 (killer cell lectin like receptor B1)
- MME (membrane metalloendopeptidase)
- NT5E (5'-nucleotidase ecto)
- PDCD1 (programmed cell death 1)
- PDGFRA (platelet derived growth factor receptor alpha)
- PDGFRB (platelet derived growth factor receptor beta)
- PTGDR2 (prostaglandin D2 receptor 2)
- PTPRC (protein tyrosine phosphatase receptor type C)
- SELE (selectin E)
- SELL (selectin L)
- SELP (selectin P)
- TRA (T cell receptor alpha locus)
- TRB (T cell receptor beta locus)
